Organism: Homo sapiens
Source: Enrichr library Virus-Host PPI P-HIPSTer 2020
Set type: human proteins that interact, or are predicted to interact, with a virus or viral protein
Resource: http://phipster.org/

Genes (64):
ANKUB1 BAG6 BRCA1 DDI1 DDI2 ELAVL1 EP300 ESR1 FAF1 GGNBP1 HERPUD1 HERPUD2 IQUB ISG15 NEDD8 NUB1 OASL PTPN3 RAD23A RAD23B RBCK1 RPS27A SDE2 SF3A1 SFN
SHARPIN SUMO1 SUMO2 SUMO3 TBCB TECRL TERF1 TERF2 TMUB1 TMUB2 TRIB3 UBA52 UBB UBC UBD UBFD1 UBL4B UBL5 UBL7 UBQLN1 UBQLN2 UBQLN3 UBQLN4 UBQLNL UBTD1
UBTD2 UHRF1 UHRF2 USP11 USP48 VCPIP1 YOD1 YWHAB YWHAE YWHAG YWHAH YWHAQ YWHAZ ZFAND4

Gene list: Human betaherpesvirus 5 large tegument protein (gene: UL48)
